Organism: Homo sapiens
Source: Harmonizome dataset HPO Gene-Disease Associations
Set type: phenotype
Association: gene-phenotype associations by mapping disease genes to disease phenotypes
Measurement: association by data aggregation

Genes (18):
- ARL6 (ARF like GTPase 6)
- BBS1 (Bardet-Biedl syndrome 1)
- BBS10 (Bardet-Biedl syndrome 10)
- BBS12 (Bardet-Biedl syndrome 12)
- BBS2 (Bardet-Biedl syndrome 2)
- BBS4 (Bardet-Biedl syndrome 4)
- BBS5 (Bardet-Biedl syndrome 5)
- BBS7 (Bardet-Biedl syndrome 7)
- BBS9 (Bardet-Biedl syndrome 9)
- CEP290 (centrosomal protein 290)
- FOXE3 (forkhead box E3)
- IFT27 (intraflagellar transport 27)
- LZTFL1 (leucine zipper transcription factor like 1)
- MKKS (MKKS centrosomal shuttling protein)
- MKS1 (MKS transition zone complex subunit 1)
- TRIM32 (tripartite motif containing 32)
- TTC8 (tetratricopeptide repeat domain 8)
- WDPCP (WD repeat containing planar cell polarity effector)

Set: congenital primary aphakia
A developmental defect resulting in congenital absence of the crystalline lens. (Human Phenotype Ontology, HP_0007707)
Link: http://compbio.charite.de/hpoweb/showterm?id=HP:0007707
